GOBP_OPSONIZATION
Homo sapiens, MSigDB 2026.2.Hs, GO biological process

opsonization

Exact source: GO:0008228

Members (22):
FCN2 CRP MASP2 FCN3 COLEC10 MASP1 SFTPA1 GZMK MYO18A LBP C4BPA CFB C3 C4BPB CFP FCN1 C4A PLA2G5 COLEC11 C2 MBL2 C4B
